iModulon: UV-related iModulon
Species: Sulfolobus acidocaldarius DSM 639
Database: iModulonDB, dataset modulome
Category: Stress Response
Method: independent component analysis of an RNA expression compendium
Expression variance explained: 0.91%

Member genes:
- cdc6-3 (SACI_RS00005): ORC1-type DNA replication protein 3 (AAA family ATPase) [Replication, recombination and repair]
- Saci_0002 (SACI_RS00010): hypothetical protein
- gdhA (SACI_RS00740): Glu/Leu/Phe/Val dehydrogenase [Amino acid transport and metabolism]
- sod (SACI_RS00940): Superoxide dismutase [Fe] [Inorganic ion transport and metabolism]
- nucS (SACI_RS00965): endonuclease NucS [Replication, recombination and repair]
- segA (SACI_RS00985): ATPase involved in chromosome partitioning ParA family, ParA family protein [Cell cycle control, cell division, chromosome partitioning]
- Saci_0276 (SACI_RS01345): hypothetical protein
- Saci_0277 (SACI_RS01350): MBL fold metallo-hydrolase [Function unknown]
- Saci_0439 (SACI_RS02130): hypothetical protein
- Saci_0443 (SACI_RS02145): adenylate kinase family protein [Nucleotide transport and metabolism]
- cdvB1 (SACI_RS02185): Cell division protein B1 [Cell cycle control, cell division, chromosome partitioning]
- Saci_0474 (SACI_RS02285): phosphoadenosine phosphosulfate reductase family protein [Energy production and conversion]
- Saci_0475 (SACI_RS02290): hypothetical protein [Function unknown]
- SACI_RS02295: hypothetical protein
- Saci_0477 (SACI_RS02305): hypothetical protein
- Saci_0479 (SACI_RS02315): hypothetical protein
- Saci_0506 (SACI_RS02440): hypothetical protein
- SACI_RS11570: putative integrase [Function unknown]
- SACI_RS03460: hypothetical protein
- Saci_0726 (SACI_RS03465): hypothetical protein
- nikR (SACI_RS04040): type II toxin-antitoxin system ParD family antitoxin [Transcription]
- Saci_0847 (SACI_RS04060): hypothetical protein
- amt (SACI_RS04215): Ammonia permease, ammonium transporter [Inorganic ion transport and metabolism]
- cdc6-2 (SACI_RS04315): ORC1-type DNA replication protein 2 (AAA family ATPase) [Replication, recombination and repair]
- Saci_0904 (SACI_RS04320): hypothetical protein [Transcription]
- leuA (SACI_RS04490): 2-isopropylmalate synthase, Homoacontiate hydratase (lysine) [Amino acid transport and metabolism]
- Saci_0947 (SACI_RS11620): hypothetical protein
- Saci_1028 (SACI_RS04910): acetyl ornithine aminotransferase family protein [Amino acid transport and metabolism]
- Saci_1124 (SACI_RS05360): CopG/RHH family transcriptional regulator
- Saci_1141 (SACI_RS05440): radical SAM protein [Replication, recombination and repair]
- Saci_1142 (SACI_RS05445): hypothetical protein [Function unknown]
- SACI_RS05455: hypothetical protein [Energy production and conversion]
- Saci_1189 (SACI_RS05670): FAD-binding oxidoreductase [Energy production and conversion]
- abfR2 (SACI_RS05830): Lrs14 family biofilm regulator AbfR2 [Transcription]
- Saci_1238 (SACI_RS05905): trimeric intracellular cation channel family protein [Function unknown]
- SACI_RS11850: hypothetical protein [Function unknown]
- Saci_1324 (SACI_RS06325): hypothetical protein
- Saci_1335 (SACI_RS06380): metallophosphoesterase [Function unknown]
- nrdJ (SACI_RS06470): adenosylcobalamin-dependent ribonucleoside-diphosphate reductase [Nucleotide transport and metabolism]
- Saci_1366 (SACI_RS06535): hypothetical protein
- ogg1 (SACI_RS06540): N-glycosylase/DNA lyase [Replication, recombination and repair]
- SACI_RS11655: integrase [Function unknown]
- Saci_1405 (SACI_RS06720): hypothetical protein
- Saci_1505 (SACI_RS07180): helix-turn-helix transcriptional regulator [Transcription]
- Saci_1524 (SACI_RS07275): Monogalactosyldiacylglycerol synthase like protein
- lrpC (SACI_RS07575): Sa-Lrp transcriptional regulator (Lrp/AsnC family) [glutamine-responsive] [Transcription]
- Saci_1688 (SACI_RS08060): DUF998 domain-containing protein [Function unknown]
- Saci_1728 (SACI_RS08255): acetyl-CoA acyltransferase [Lipid transport and metabolism]
- Saci_1729 (SACI_RS08260): hypothetical protein [Lipid transport and metabolism]
- Saci_1753 (SACI_RS08380): hypothetical protein
- Saci_1781 (SACI_RS08520): amidohydrolase family protein [Secondary metabolites biosynthesis, transport, and catabolism]
- Saci_1788 (SACI_RS08550): hypothetical protein
- SACI_RS08885: hypothetical protein
- cas3 (SACI_RS09010): CRISPR-Cas system related helicase, Cas3 [Replication, recombination and repair]
- csc1gr5 (SACI_RS09015): CRISPR-associated protein, RAMP family Cas5 group
- cas7d (SACI_RS09020): type I-D CRISPR-associated protein Cas7/Csc2 [Transcription]
- cas10d (SACI_RS09025): CRISPR associated protein Cas10d, large subunit of Type I-D system effector complex
- csx26 (SACI_RS09130): CRISPR/Cas system, Sulfolobus-specific Type III
- Saci_1913 (SACI_RS09215): hypothetical protein
- norW_2 (SACI_RS09330): FAD-dependent oxidoreductase [Energy production and conversion]
- ydaP (SACI_RS09335): pyruvate oxidase [Amino acid transport and metabolism]
- SACI_RS11735: DUF4145 domain-containing protein
- Saci_1991 (SACI_RS09630): ATP-binding protein [Function unknown]
- Saci_2009 (SACI_RS09715): hypothetical protein
- barR (SACI_RS10330): beta-alanine responsive regulator (BarR) [Transcription]
- SACI_RS10430: hypothetical protein
- dpo2 (SACI_RS10435): DNA polymerase elongation subunit (family B), DNA polymerase II [Replication, recombination and repair]
- Saci_2230 (SACI_RS10780): Predicted DNA-binding protein containing a Zn-ribbon (OB-fold protein) / heterodisulfide reductase subunit [Function unknown]
- Saci_2231 (SACI_RS10785): Predicted DNA-binding protein containing a Zn-ribbon (OB-fold protein) [Function unknown]
- Saci_2232 (SACI_RS10790): conserved archaeal acetyl-CoA acetyltransferase [Lipid transport and metabolism]
- Saci_2233 (SACI_RS10795): Acetyl-CoA acetyltransferase [Lipid transport and metabolism]
- Saci_2311 (SACI_RS11185): hypothetical protein
- aapA (SACI_RS11200): hypothetical protein [Function unknown]
- thyX (SACI_RS11355): FAD-dependent thymidylate synthase [Nucleotide transport and metabolism]
